SLC2A12 (Homo sapiens): relations recorded in curated interaction databases

SLC2A12 interacts with ABCB8 (IntAct/BioGRID) [PMID 28514442, 33961781]; ABCF2 (BioGRID) [PMID 33961781]; ABHD17B (IntAct/BioGRID) [PMID 28514442, 33961781]; ABHD18 (IntAct/BioGRID) [PMID 28514442, 33961781]; ABHD3 (BioGRID) [PMID 33961781]; ACAD10 (IntAct/BioGRID) [PMID 28514442, 33961781]; ALG8 (IntAct/BioGRID) [PMID 28514442]; APOL2 (BioGRID) [PMID 33961781]; ASMTL (IntAct/BioGRID) [PMID 28514442, 33961781]; ATL2 (IntAct/BioGRID) [PMID 28514442, 33961781]; ATL3 (IntAct/BioGRID) [PMID 28514442, 33961781]; BCS1L (IntAct/BioGRID) [PMID 28514442, 33961781]; BIRC2 (BioGRID) [PMID 33961781]; CERS6 (BioGRID) [PMID 33961781]; CHMP4B (BioGRID) [PMID 31586073]; CHST11 (IntAct/BioGRID) [PMID 28514442]; COQ8B (IntAct/BioGRID) [PMID 28514442, 33961781]; CYBA (IntAct/BioGRID) [PMID 28514442, 33961781]; DNAJC19 (IntAct/BioGRID) [PMID 28514442, 33961781]; DNM3 (IntAct/BioGRID) [PMID 28514442, 33961781]; DOLK (IntAct/BioGRID) [PMID 28514442, 33961781]; EBP (IntAct/BioGRID) [PMID 28514442]; ECT2 (BioGRID) [PMID 31586073]; EFR3A (IntAct/BioGRID) [PMID 28514442]; FASTKD1 (BioGRID) [PMID 33961781].
SLC2A12 interacts with FITM2 (IntAct/BioGRID) [PMID 28514442, 33961781]; GHITM (IntAct/BioGRID) [PMID 28514442]; GK (IntAct/BioGRID) [PMID 28514442, 33961781]; GNL1 (IntAct/BioGRID) [PMID 28514442, 33961781]; GPR12 (BioGRID) [PMID 33961781]; HACD2 (IntAct/BioGRID) [PMID 28514442, 33961781]; HOXD13 (IntAct/BioGRID) [PMID 28514442, 33961781]; KIF14 (BioGRID) [PMID 31586073]; KIF20A (BioGRID) [PMID 31586073]; KIRREL1 (IntAct/BioGRID) [PMID 28514442, 33961781]; METTL15 (IntAct/BioGRID) [PMID 28514442, 33961781]; MTFR2 (IntAct/BioGRID) [PMID 28514442, 33961781]; MTX1 (IntAct/BioGRID) [PMID 28514442, 33961781]; NR2F2 (IntAct/BioGRID) [PMID 28514442, 33961781]; NSUN3 (IntAct/BioGRID) [PMID 28514442]; ORMDL2 (IntAct/BioGRID) [PMID 28514442, 33961781]; ORMDL3 (IntAct/BioGRID) [PMID 28514442]; PARL (BioGRID) [PMID 33961781]; PDXDC1 (IntAct/BioGRID) [PMID 28514442, 33961781]; PEX16 (IntAct/BioGRID) [PMID 28514442, 33961781]; PIGW (IntAct/BioGRID) [PMID 28514442, 33961781]; PRC1 (BioGRID) [PMID 31586073]; PTPMT1 (IntAct/BioGRID) [PMID 28514442]; RER1 (IntAct/BioGRID) [PMID 28514442, 33961781]; SELENOT (IntAct/BioGRID) [PMID 28514442, 33961781].
SLC2A12 interacts with SERINC1 (IntAct/BioGRID) [PMID 28514442, 33961781]; SFXN5 (IntAct/BioGRID) [PMID 28514442, 33961781]; SLC19A2 (IntAct/BioGRID) [PMID 28514442, 33961781]; SLC25A23 (IntAct/BioGRID) [PMID 28514442, 33961781]; SLC25A24 (IntAct/BioGRID) [PMID 28514442, 33961781]; SLC25A28 (IntAct/BioGRID) [PMID 28514442, 33961781]; SLC25A51 (IntAct/BioGRID) [PMID 28514442, 33961781]; SMAP2 (IntAct/BioGRID) [PMID 28514442]; SPG7 (IntAct/BioGRID) [PMID 28514442]; SPPL3 (IntAct/BioGRID) [PMID 28514442, 33961781]; TAMM41 (IntAct/BioGRID) [PMID 28514442, 33961781]; TARBP1 (IntAct/BioGRID) [PMID 28514442]; TM2D3 (IntAct/BioGRID) [PMID 28514442]; TMEM11 (IntAct/BioGRID) [PMID 28514442]; TMEM164 (BioGRID) [PMID 33961781]; TMEM242 (IntAct/BioGRID) [PMID 28514442, 33961781]; TP53 (BioGRID) [PMID 23443559]; TSPO (IntAct/BioGRID) [PMID 28514442, 33961781]; TTK (IntAct/BioGRID) [PMID 28514442, 33961781]; TVP23C (BioGRID) [PMID 33961781]; WDFY3 (IntAct/BioGRID) [PMID 28514442, 33961781].